vulva morphology variant WBPhenotype:0000695
Caenorhabditis elegans, WormEnrichr library RNAi Phenotypes WormBase 2018

Set type: genes associated with a phenotype

Genes (35):
hlh-29 hmg-3 lin-36 zfh-2 lin-53 nhr-67 egl-43 sel-8 rsp-1 gls-1 smn-1 eaf-1 fzy-1 cki-1 let-502 fzr-1 Y54F10AR.1 lin-15A rsr-1 hlh-28 F44B9.5 mel-11 ubc-12 ndua-8 lin-35
fos-1 arrd-13 peb-1 fkb-6 hda-1 par-1 rsp-6 efl-1 mbk-2 lag-1
